corticotrophin-releasing factor receptor activity (GO:0015056)
Mus musculus, miEAA, GO Annotations indirect mature

microRNAs (1):
mmu-miR-24-3p
